GO term: negative regulation of protein export from nucleus
Species: Sus scrofa
Database: Gene Ontology annotations
Description: Any process that stops, prevents, or reduces the frequency, rate or extent of the directed movement of proteins from the nucleus into the cytoplasm.
Identifier: GO:0046826
Synonyms: down regulation of protein export from nucleus; down-regulation of protein export from nucleus; downregulation of protein export from nucleus; negative regulation of protein export from cell nucleus; negative regulation of protein export out of nucleus; negative regulation of protein transport from nucleus to cytoplasm
Parent terms: is a negative regulation of nucleocytoplasmic transport; is a regulation of protein export from nucleus; is a maintenance of protein location in nucleus; is a negative regulation of intracellular protein transport
Regulates: negatively regulates protein export from nucleus
Aspect: biological process
Evidence codes: IEA electronic annotation

Genes annotated directly (3):
- BARD1 (BRCA1 associated RING domain 1): involved in, IEA
- FAM76B (family with sequence similarity 76 member B): involved in, IEA
- RANGAP1 (Ran GTPase activating protein 1): involved in, IEA
